Gene list: PMC5702541 F3
Species: Homo sapiens
Database: Enrichr library PFOCR Pathways 2023
Study: PMC5702541
Set type: genes read from a pathway figure of a published paper
Resource: https://pfocr.wikipathways.org/

Genes (17):
EGF, CXCR2, CXCL6, CXCR4, FOXP2, MSC, CXCL1, CXCL8, SOX2, BMP4, CXCL5, ZEB1, MMP9, BMP2, S100A4, STAT3, JAK2
